Organism: Drosophila melanogaster
Source: FlyEnrichr library GO Biological Process GeneRIF Predicted zscore
Set type: genes predicted for the term from their co-expression with genes already linked to it

Genes (58):
- Khc-73 (Kinesin heavy chain 73)
- Dll (Distal-less)
- Cadps (Calcium-dependent secretion activator)
- Ir76b (Ionotropic receptor 76b)
- siz (schizo)
- Klp68D (Kinesin-like protein at 68D)
- na (narrow abdomen)
- DopEcR (Dopamine/Ecdysteroid receptor)
- sick (sickie)
- unc-104 (uncoordinated-104)
- tutl (turtle)
- C15 (C15)
- Obp69a (Odorant-binding protein 69a)
- ppk23 (pickpocket 23)
- ss (spineless)
- EndoA (Endophilin A)
- ktub (king tubby)
- Ncc69 (sodium chloride cotransporter 69)
- Or83c (Odorant receptor 83c)
- trio (trio)
- Or47b (Odorant receptor 47b)
- Sp1 (Sp1)
- Or65a (Odorant receptor 65a)
- unc-13 (unc-13)
- unc80 (uncoordinated 80)
- Klp64D (Kinesin-like protein at 64D)
- Lrrk (Leucine-rich repeat kinase)
- Or42b (Odorant receptor 42b)
- unc79 (uncoordinated 79)
- Or67d (Odorant receptor 67d)
- Oamb (Octopamine receptor in mushroom bodies)
- Dab (Disabled)
- Nep2 (Neprilysin 2)
- csw (corkscrew)
- Atpalpha (Na pump alpha subunit)
- Gr64f (Gustatory receptor 64f)
- cpo (couch potato)
- Gr33a (Gustatory receptor 33a)
- SerT (Serotonin transporter)
- CalpA (Calpain-A)
- HnRNP-K (Heterogeneous nuclear ribonucleoprotein K)
- CG17919 (uncharacterized protein)
- bdl (borderless)
- Or92a (Odorant receptor 92a)
- Ir93a (Ionotropic receptor 93a)
- H15 (H15)
- Ir25a (Ionotropic receptor 25a)
- OSCP1 (Organic solute carrier partner 1)
- Mctp (Multiple C2 domain and transmembrane region protein)
- Syn (Synapsin)
- EcR (Ecdysone receptor)
- Ir84a (Ionotropic receptor 84a)
- 5-HT2B (5-hydroxytryptamine (serotonin) receptor 2B)
- iav (inactive)
- Ggamma1 (G protein gamma subunit 1)
- qvr (quiver)
- Orco (Odorant receptor co-receptor)
- Snmp1 (Sensory neuron membrane protein 1)

Gene set: sensory perception of bitter taste (GO:0050913)
